Organism: Homo sapiens
Source: Harmonizome dataset GAD Gene-Disease Associations
Set type: disease
Association: gene-disease associations curated from genetic association studies
Measurement: genetic association by data aggregation from genome-wide association and other genetic association studies

Genes (9):
- XRCC1 (X-ray repair cross complementing 1)
- GSTP1 (glutathione S-transferase pi 1)
- IL2 (interleukin 2)
- IL1B (interleukin 1 beta)
- GSTT1 (glutathione S-transferase theta 1)
- CYP2E1 (cytochrome P450 family 2 subfamily E member 1)
- SOD2 (superoxide dismutase 2)
- TNF (tumor necrosis factor)
- GSTM1 (glutathione S-transferase mu 1)

Set: liver cirrhosis, alcoholic
